NCOR1
Homo sapiens, Harmonizome dataset ENCODE Transcription Factor Targets

nuclear receptor corepressor 1. This gene encodes a protein that mediates ligand-independent transcription repression of thyroid-hormone and retinoic-acid receptors by promoting chromatin condensation and preventing access of the transcription machinery. It is part of a complex which also includes histone deacetylases and transcriptional regulators similar to the yeast protein Sin3p. This gene is located between the Charcot-Marie-Tooth and Smith-Magenis syndrome critical regions on chromosome 17. Alternate splicing results in multiple transcript variants. Pseudogenes of this gene are found on chromosomes 17 and 20.[provided by RefSeq, Jun 2010] (NCBI Entrez Gene Database, 9611)

Link: http://www.ncbi.nlm.nih.gov/gene/9611
Set type: transcription factor
Association: target gene-transcription factor associations by binding of transcription factor near transcription start site of gene
Measurement: transcription factor DNA-binding by ChIP-seq

Genes (2022):
AAAS AAMDC AASDHPPT ABCA7 ABCB10 ABCC1 ABCC5 ABCF3 ABHD5 ABHD8 ACAA1 ACAP3 ACBD3 ACBD5 ACBD6 ACIN1 ACOT7 ACP5 ACSF2 ACSL3 ACSM3 ACTB ACTG1 ACTR3C ACVR1
ACVRL1 ADAM17 ADAMTS14 ADAMTS3 ADAR ADCK5 ADD3 ADGRG3 ADGRG5 ADK ADNP ADRM1 ADSS2 AEN AGK AGO1 AGPAT1 AGPAT3 AGRN AGTRAP AHCTF1 AIF1L AIFM2 AIFM3 AKAP8
AKIRIN1 AKR7L ALAD ALG11 ALG2 ALKBH7 AMN1 AMZ2P1 ANAPC16 ANAPC2 ANGPTL2 ANKHD1 ANKHD1-EIF4EBP3 ANKMY2 ANKRD12 ANKRD27 ANO8 ANP32B ANP32E ANPEP ANXA7 AP1M1 AP2A1 AP3M1 AP3S1
AP5S1 APIP APOBR APOM APPL1 AQP10 AQP3 AQP6 ARAP3 ARCN1 ARF3 ARFGAP2 ARHGAP12 ARHGAP4 ARHGEF2 ARID1A ARID3A ARID4B ARL4A ARL6IP6 ARMC10 ARMC5 ARMC6 ARMH1 ARNT
ARPC5L ARRDC2 ARVCF ASAP3 ASB7 ASF1A ASIC4 ASPM ASPSCR1 ASXL1 ATAD2 ATF1 ATF2 ATF6B ATG12 ATG4D ATL1 ATP1A1-AS1 ATP2A2 ATP2A3 ATP2C1 ATP5IF1 ATP5MC3 ATP5PO ATP6AP1
ATP6V0C ATP6V0E2 ATP6V1E1 ATP7A ATP7B ATR ATRAID ATRIP ATXN2L AUH B2M B3GALT4 B3GNT8 B4GALT1 B4GALT3 BAGE BAGE2 BAGE3 BAGE4 BAGE5 BAHD1 BAIAP2L1 BAMBI BANP BAX
BAZ1A BAZ1B BAZ2A BAZ2B BBC3 BBLN BCAP29 BCAT1 BCL10 BCL2L11 BCOR BCRP2 BCS1L BHLHE40 BICD2 BID BLOC1S3 BLVRB BORA BORCS6 BPGM BRAF BRD9 BRICD5 BRK1
BRWD1-AS1 BSG BTBD1 BTBD18 BTBD19 BTG2 BTK BUB1B BZW2 C10orf71 C11orf21 C14orf119 C15orf40 C15orf61 C21orf58 C22orf39 C5AR2 C8orf44 C8orf44-SGK3 C9orf43 C9orf78 CACNA1G CACTIN-AS1 CAND1 CANX
CAP1 CARD19 CARHSP1 CARNMT1 CASKIN2 CASP9 CBFA2T3 CBFB CBLL1 CBS CBX3 CBX3P2 CCDC116 CCDC12 CCDC180 CCDC27 CCDC43 CCDC47 CCDC61 CCDC8 CCDC82 CCDC88A CCDC97 CCNB2 CCND2
CCNK CCP110 CCRL2 CCT8 CD164 CD2AP CD55 CD63 CDC27 CDC37 CDC42BPA CDC42BPG CDC42EP2 CDC42SE1 CDC45 CDCA7 CDK17 CDK2AP2 CDK9 CDKN1B CEBPE CENPP CENPT CEP135 CEP192
CEP57 CEP85 CEP85L CEP95 CEPT1 CERCAM CERT1 CFAP20 CFAP298 CFAP410 CFAP68 CFD CHCHD1 CHCHD3 CHD3 CHD6 CHEK2P2 CHMP1B CHMP4B CHMP6 CHPT1 CHST2 CIAO2A CIMIP5 CIRBP
CIRBP-AS1 CISD2 CIZ1 CKLF CKLF-CMTM1 CLCF1 CLDN5 CLN3 CLPTM1 CLTCL1 CMBL CMTR2 CNKSR3 CNN1 CNOT6L CNOT8 CNPY3 COA6 COCH COMMD3 COMMD3-BMI1 COMMD7 COMMD8 COMT COPG2
COPS5 COPS7A COQ4 COQ5 COQ8A COQ8B COX20 COX5A CPEB2 CPSF3 CRADD CRAMP1 CREBRF CRKL CRNDE CRY2 CRYZL1 CS CSNK1D CSNK1G2 CSNK2A1 CSPP1 CSRNP1 CSTB CTCF
CTCFL CTF1 CTR9 CTSZ CUL4A CUL7 CUL9 CXorf38 CXXC5 CYB5R4 CYBRD1 CYP26A1 CYP2R1 CYP51A1 CYRIA CYTH2 DALRD3 DANCR DAPK1 DAPK2 DAZAP1 DAZAP2 DBNDD2 DCAF10 DCAF13
DCAF17 DCAF6 DCAF7 DCAKD DCK DCP1B DCUN1D3 DDI2 DDIT4 DDX17 DDX21 DDX31 DDX39B DDX42 DDX5 DDX50 DDX59 DDX6 DECR1 DEK DENND2A DENND6A DESI2 DFFA DGCR11
DGCR2 DGCR5 DGCR6L DGCR8 DHCR24 DHCR7 DHDDS DHRS3 DHX15 DHX9 DIP2A DIRAS1 DIXDC1 DLEU2 DLK1 DLL4 DLX1 DLX2 DMAP1 DMRTC2 DMTF1 DMXL2 DNAAF2 DNAAF5 DNAAF9
DNAJB1 DNAJB12 DNAJB14 DNAJB2 DNAJC11 DNAJC16 DNAJC25 DNAJC25-GNG10 DNAJC27 DNAJC27-AS1 DNAJC7 DNAJC9 DNAJC9-AS1 DNM1 DNM2 DOCK9 DONSON DPP3 DR1 DRAM2 DRC8 DSC2 DSCAM-AS1 DSTYK DUSP1
DVL2 DXO DYNC1I2 DYNC1LI2 DYNC2I2 DYNLRB1 DYNLT1 DYNLT4 DYRK1A DYRK3 E2F3 E2F8 E4F1 ECD ECE1 ECH1 ECI1 ECI2 EED EEF1D EEF2 EEIG1 EGFL7 EGR1 EGR3
EHD1 EHD4 EID2B EIF2B3 EIF2B5 EIF2D EIF2S2 EIF2S3 EIF4E EIF4EBP1 EIF5 ELAVL3 ELOVL6 EME2 EMP3 ENGASE ENO1 ENO1-AS1 ENO3 ENOPH1 EPAS1 EPC1 EPCIP-AS1 EPHB4 EPM2AIP1
EPS15 ERCC1 ERI2 ERLIN2 ERN1 ERP29 ESPN ESS2 ESYT1 ESYT2 ETF1 ETV4 EVI5L EWSR1 EXOC3L4 EXOSC7 EZH2 F11R F2R F2RL3 FADD FADS3 FAM120A FAM120AOS FAM149B1
FAM20B FAM219B FAM53C FAM76B FAM78A FAM89B FANCB FANK1 FASN FASTKD1 FAU FBXL13 FBXO42 FBXO5 FBXW2 FCHO2 FDFT1 FDXACB1 FDXR FEM1B FGF11 FGFRL1 FHOD1 FIBCD1 FKBP3
FKBP8 FKBP9 FKBPL FLJ21408 FLJ33534 FLJ42351 FLVCR1 FLVCR1-DT FLYWCH2 FMC1 FNBP1 FOSB FOSL2 FOXA1 FOXJ2 FOXK1 FOXO3 FRG1 FRG1BP FRS3 FRYL FSCN1 FST FTH1 FURIN
FUS FYTTD1 FZD2 FZD4 G6PC3 GABARAPL2 GABPB1 GABPB1-IT1 GADD45B GADD45G GALK1 GALNT6 GAPVD1 GAR1 GARS1 GART GAS2L1 GATD3 GBA1 GBE1 GDE1 GEMIN7 GET1 GFOD2 GGH
GGPS1 GLA GLB1 GLG1 GLRX GLYR1 GMPR GMPS GNAI3 GNAZ GNB1L GNG5 GOLGA1 GOLGA2 GOLM2 GOLPH3 GORASP2 GP1BB GPBP1 GPBP1L1 GPC5 GPC6 GPHA2 GPR108 GPRC5C
GPX4 GRB2 GRK6 GRM8 GSC2 GSDMD GSE1 GSK3A GSPT1 GTF2H1 GTF3C2 GTF3C4 GTPBP2 GTPBP3 H2AC13 H2AC15 H2AC17 H2AC20 H2AC21 H2AC6 H2AC8 H2AZ2 H2BC13 H2BC15 H2BC17
H2BC21 H2BC4 H2BC8 H3-3A H3-3B H3C10 H3C12 H3P6 H4C3 H4C4 H4C5 H4C6 H4C9 HAT1 HBP1 HBS1L HCFC1R1 HCG11 HCG18 HDAC5 HDAC6 HECTD1 HEMK2 HEPH HERC1
HERC4 HERPUD1 HES1 HES4 HEXIM1 HIGD1A HIPK2 HIPK3 HIRA HJV HMG20B HMGA1 HMGB1 HMGN1 HMGN2 HMX3 HNRNPA2B1 HNRNPA3 HNRNPDL HNRNPF HNRNPH2 HNRNPH3 HNRNPK HNRNPR HNRNPU
HNRNPUL1 HOMER1 HOOK3 HOXB9 HPCA HPN HPS5 HRC HS3ST3B1 HSDL2 HSF2BP HSP90AA1 HSP90AB1 HSPA4 HSPA5 HTR5A HUS1B IBA57 ICAM4 ICAM5 ICOSLG ID1 IDI1 IER2 IER5
IFNAR1 IFNAR2 IFNGR1 IFT140 IGDCC4 IGF1 IGF2BP1 IGF2BP3 IGFLR1 IGLL5 IL15RA IL27RA IL6ST ILKAP INAFM1 ING2 ING4 INHA INO80 INPP5B INTS14 INTS5 IPO13 IPO4 IQGAP2
IREB2 IRF2 IRGQ IRX5 ISOC2 IST1 ISYNA1 ITFG1 ITGB1BP1 ITPKC ITPR1 ITPRIP ITSN1 IZUMO4 JADE1 JADE2 JAGN1 JAK2 JMJD1C JMJD4 JRKL JUN JUNB KANK2 KAT2B
KAT6A KAT6B KATNA1 KBTBD2 KBTBD3 KCNA7 KCNN1 KCTD11 KCTD13 KDM1A KDM4B KDM6A KDM6B KDM7A KEAP1 KHSRP KIAA0040 KIAA0319L KIF5B KIF9 KIFBP KLC2 KLF1 KLF10 KLF14
KLF9 KLHDC2 KLHL15 KLHL18 KLHL20 KLHL21 KLHL22 KLHL23 KLHL24 KLHL28 KMT2A KNL1 KNTC1 KPNB1 KREMEN2 KRTAP10-6 KYAT1 LAGE3 LAMA5 LAMC3 LAPTM5 LARP4B LARS2 LBH LBR
LBX2 LCN2 LDHA LDLRAP1 LEAP2 LEF1 LEKR1 LEPROTL1 LGALS1 LIMD1 LIN28B LIN9 LINC00173 LINC00273 LINC00410 LINC00526 LINC01011 LINC01547 LINC01816 LINC02897 LINS1 LMBR1L LMNB1 LMO2 LMO4
LNX2 LOC100128164 LOC100129361 LOC100130987 LOC100131564 LOC100132356 LOC100287944 LOC100288842 LOC100289361 LOC100499484 LOC100505795 LOC100506368 LOC100507346 LOC100507472 LOC145783 LOC148709 LOC284837 LOC284865 LOC286367 LOC344967 LOC389247 LOC400548 LOC440028 LOC642236 LOC644656
LOC646626 LOC647323 LOC648691 LOC81691 LPXN LRFN4 LRIG2 LRP10 LRP12 LRRC47 LRRC61 LRRC8A LRRC8C LRRC8C-DT LRRFIP2 LRSAM1 LSG1 LSM14A LSM14B LSM3 LTAP1 LUC7L2 LUC7L3 LYL1 LYPD4
LYRM1 LYSMD3 LZTR1 LZTS2 MACO1 MAD2L1BP MADD MAFG MAFG-AS1 MAGT1 MALAT1 MAN1A1 MAN2B1 MAN2C1 MAP2K5 MAP3K10 MAP3K11 MAP3K8 MAP4K5 MAPK1 MATR3 MAZ MBLAC1 MCM3AP MCU
MDH2 MDK MDM2 ME1 MECP2 MED14 MED15 MEF2D MEGF8 MEST METAP1D METTL21C METTL26 METTL4 METTL5 METTL8 MEX3B MFN2 MFSD11 MFSD12 MGA MGAT1 MGAT2 MGC12916 MGST2
MICALL2 MINDY1 MINDY2 MINDY3 MIR1181 MIR1203 MIR1204 MIR1205 MIR1226 MIR1237 MIR1248 MIR1286 MIR1292 MIR1306 MIR130B MIR142 MIR17 MIR181A2HG MIR181C MIR181D MIR182 MIR185 MIR18A MIR191 MIR192
MIR19A MIR19B1 MIR202 MIR20A MIR21 MIR22HG MIR2861 MIR301B MIR3193 MIR3618 MIR3656 MIR3678 MIR3688-1 MIR3688-2 MIR3912 MIR3917 MIR3960 MIR425 MIR4273 MIR4449 MIR4461 MIR4469 MIR4515 MIR4521 MIR4646
MIR4677 MIR4687 MIR4690 MIR4710 MIR4729 MIR4734 MIR4761 MIR548Q MIR548W MIR570 MIR581 MIR622 MIR636 MIR638 MIR641 MIR648 MIR663A MIR663B MIR7-3 MIR7-3HG MIR92A1 MIR933 MIR99B MIRLET7E MKRN1
MKRN2 MLH1 MLLT10P1 MLLT11 MLLT6 MLXIPL MMP2 MND1 MNT MNX1 MOB1B MOB3A MORC3 MOSMO MOSPD2 MPC2 MPDU1 MRGPRE MRPL12 MRPL14 MRPL33 MRPL34 MRPL40 MRPL42 MRPL49
MRPS23 MRPS33 MRPS34 MS4A3 MSRB1 MST1P2 MT2A MTDH MTF2 MTFP1 MTFR1L MTFR2 MTRNR2L1 MTRNR2L2 MTX1 MYBL2 MYCBP2 MYD88 MYL12A MYL12B MYLIP MYO18A MYO18B MZF1 MZT1
N4BP2 NAA15 NAA35 NAB2 NABP1 NACA NAIF1 NALF1 NAMPT NAPA NARF NARS1 NBEAL2 NBPF1 NBR1 NCAPG2 NCBP1 NCDN NCLN NCOA4 NCR3LG1 NDC80 NDUFAF3 NDUFAF8 NDUFB10
NDUFC1 NDUFC2 NDUFC2-KCTD14 NDUFS7 NEAT1 NECTIN2 NEK6 NET1 NFATC2IP NFATC3 NFE2L2 NFIL3 NFX1 NHLRC4 NIPA2 NKIRAS1 NKIRAS2 NKTR NME1 NME1-NME2 NME2 NME3 NMT1 NOL8 NOP56
NOTUM NPAS4 NPM1 NR1D1 NR1H2 NR2F6 NRDC NRROS NSD3 NSL1 NSMCE1 NT5C NUDT18 NUDT2 NUDT21 NUDT3 NUMBL NUP133 NUP153 NUP214 NUSAP1 NUTF2 NXT1 NYNRIN OBSL1
OCEL1 ODC1 ODF2 ODR4 OIP5 OLMALINC OPHN1 OPN3 ORAI3 OSGIN1 OST4 OTUD5 OTUD7B OXA1L OXSR1 P2RX1 P2RX6 P2RX6P P2RY1 P4HA1 PAFAH1B2 PAFAH1B3 PAFAH2 PAICS PAN3
PAN3-AS1 PANX1 PAQR4 PARK7 PARN PARP16 PARP2 PARP4 PARP6 PAXBP1 PAXBP1-AS1 PAXIP1 PAXX PBLD PC PCBP1 PCBP1-AS1 PCGF3 PCID2 PCIF1 PCMT1 PCMTD1 PCNT PCSK4 PCTP
PDCD6IP PDCL3 PDE3B PDHX PDIA4 PDIK1L PDK1 PDLIM7 PDXK PEX10 PEX16 PFKP PFN1 PGD PGM2 PGP PGPEP1 PGRMC2 PHACTR4 PHF13 PHF19 PHF21A PHKB PHLDA1 PHTF1
PI4KA PICALM PIDD1 PIGV PIGY PIK3R3 PIM2 PIM3 PIP5KL1 PITHD1 PITPNM1 PKM PKN3 PKNOX1 PLA2G6 PLAUR PLEKHH3 PLIN3 PLOD3 PLPPR2 PLXNA3 PMAIP1 PML PNISR PNMA1
PNMT PNN PNPLA8 PODXL POLA1 POLD4 POLE3 POLG POLK POLR1D POLR1G POLR2B POLR2L POMT1 POU2F1 PPARD PPAT PPIB PPIF PPIG PPIL2 PPIL4 PPM1D PPM1F PPOX
PPP1CC PPP1R12C PPP1R13L PPP1R15A PPP1R9B PPP2R5A PPP2R5D PPP3CB PPP4R3B PPP6C PPP6R1 PRAME PRCC PRDX1 PRDX5 PRH1-PRR4 PRICKLE4 PRKAB1 PRKAR1B PRMT2 PRMT2IP PROCR PRPF38B PRPF40A PRPSAP1
PRR19 PRRC2C PRRT1 PRRT2 PRUNE1 PSAP PSIP1 PSMA1 PSMA3 PSMA5 PSMB1 PSMD14 PSMD5 PSME3IP1 PTBP3 PTDSS2 PTGES3 PTMA PTMS PTP4A1 PTP4A2 PTPN4 PTPN9 PTPRCAP PUM1
PUSL1 PVT1 PWP2 PYM1 QSER1 RAB19 RAB33B RAB3A RAB42 RAB5A RAB5B RAB6A RAB8A RABEP2 RABGGTB RAC3 RAD21-AS1 RAD23B RAD51C RALBP1 RALGDS RALY RAN RANBP1 RANBP3
RAP2B RAP2C RAPGEF1 RAPGEF6 RASGRP2 RASIP1 RAVER1 RB1CC1 RBBP4 RBBP5 RBIS RBL1 RBM26 RBM26-AS1 RBM3 RBM34 RBM39 RBM4B RBPJ RBSN RC3H2 RCAN1 RCC2 RCL1 REEP6
REPIN1 REST REV1 REV3L REX1BD RFC4 RFX1 RFX2 RFX3 RGL2 RGS9BP RHBDD3 RHOA RHOBTB3 RHOC RHOT1 RIC8B RICTOR RING1 RIOK3 RIPOR1 RMI1 RNASEH1 RNF111 RNF138
RNF145 RNF157 RNF168 RNF170 RNF19A RNF19B RNF213 RNF217-AS1 RNF44 RNF5P1 RNFT1 RNU11 RO60 ROCK1P1 ROPN1L RPL10 RPL12 RPL15 RPL18 RPL27A RPL28 RPL32 RPL35 RPL36AL RPL37
RPL39 RPLP2 RPP40 RPPH1 RPRD2 RPS14 RPS15A RPS19 RPS2 RPS20 RPS24 RPS25 RPS27L RPS8 RPSA RPUSD2 RRP1B RSAD1 RSBN1 RSBN1L RSF1 RSPH3 RSPRY1 RSRC2 RTBDN
RTL10 RTL8B RTN4 RTN4R RUBCN RUFY2 RUNX1 RUNX1-IT1 RUSC1-AS1 RUSF1 RWDD1 RWDD2B S100A11 S100A2 S100PBP SACK1A SACM1L SAE1 SAMD1 SAMD5 SANBR SARAF SASS6 SAT1 SAXO6
SCAF11 SCAND1 SCAP SCARF2 SCN5A SCO2 SDE2 SDF2L1 SDR39U1 SEC11A SEC13 SEC22C SEC24A SEC61B SEC62 SEL1L3 SEMA6B SEMA7A SEPHS2 SEPT5-GP1BB SEPTIN5 SEPTIN7 SEPTIN8 SEPTIN9 SERBP1
SERINC5 SERPINB1 SERPIND1 SERTAD3 SETD2 SETD3 SETD4 SETD5 SETX SF3A3 SF3B6 SFT2D2 SGO1 SHB SHPRH SHROOM1 SIAH2 SIK1 SIPA1 SIRT1 SIX5 SLAIN2 SLC16A1 SLC1A5 SLC20A1
SLC22A23 SLC22A4 SLC25A1 SLC25A18 SLC25A20 SLC25A25 SLC25A32 SLC25A33 SLC25A35 SLC25A37 SLC25A45 SLC25A53 SLC27A4 SLC29A2 SLC29A3 SLC2A1 SLC33A1 SLC35B2 SLC35D1 SLC35G6 SLC38A2 SLC38A6 SLC38A8 SLC3A2 SLC40A1
SLC4A1 SLC5A6 SLC67A1-AS SLC6A19 SLC7A4 SLC9A1 SLC9A8 SLC9B2 SLEAR SLTM SLX9 SMAD5 SMAD6 SMAD7 SMAP2 SMARCA5 SMARCC1 SMARCD2 SMG9 SMIM11 SMIM14 SMIM29 SMOX SMPD1 SMYD2
SNAI3 SNAP29 SNAP47 SNAPC4 SND1 SNHG1 SNHG12 SNHG4 SNHG7 SNHG9 SNORA16A SNORA17A SNORA17B SNORA26 SNORA3A SNORA4 SNORA44 SNORA6 SNORA61 SNORA62 SNORA63 SNORA64 SNORA65 SNORA70 SNORA78
SNORA7A SNORA80B SNORA81 SNORD110 SNORD2 SNORD25 SNORD26 SNORD27 SNORD28 SNORD29 SNORD36A SNORD36C SNORD45A SNORD45C SNORD46 SNORD54 SNORD55 SNORD60 SNORD72 SNRK SNX1 SNX16 SNX30 SNX33 SNX9
SOCS2 SOCS5 SON SOX12 SP2 SP4 SPAG9 SPAST SPATC1L SPC25 SPEN SPEN-AS1 SPHK1 SPHK2 SPINK4 SPINT1 SPN SPOP SPPL2A SPRED2 SPRY4 SRA1 SRCAP SREBF1 SRF
SRGN SRP72 SRSF1 SRSF10 SRSF2 SS18 SSB SSBP1 SSBP4 SSH1 SSNA1 SSR4P1 SSRP1 ST20 ST20-AS1 ST20-MTHFS ST3GAL2 ST6GAL1 ST6GALNAC2 ST6GALNAC6 STAG2 STARD7 STAT6 STAU1 STIM1
STK17B STMN1 STMN3 STMP1 STOML1 STX10 STX16 STX16-NPEPL1 STX17 STX4 STX6 STXBP1 STYXL1 SUB1 SUGP2 SUGT1 SUPT4H1 SUPV3L1 SUSD1 SUSD3 SWI5 SWSAP1 SYDE2 SYF2 SYNC
SYNJ1 SYNJ2 SYS1 SYS1-DBNDD2 SYTL1 SYVN1 SZRD1 TAF1 TAF15 TAF3 TAGLN2 TANGO2 TASOR TATDN3 TBC1D13 TBC1D5 TBCC TBL1XR1 TBL3 TBP TBX1 TBXA2R TBXAS1 TCAIM TCF12
TCF25 TCFL5 TCP11L2 TCTA TDH TENT5B TEP1 TEPSIN TES TET1 TEX10 TEX14 TFAM TFE3 TFEB TGFB1 TGM1 TGS1 THAP7 THAP7-AS1 THAP8 THAP9 THBS3 THOC6 THRAP3
TIGAR TIGD3 TIGD5 TIMELESS TIMM10 TINAGL1 TJAP1 TK2 TLE2 TM2D1 TM2D3 TMBIM6 TMC8 TMCC2 TMCO6 TMED1 TMEM116 TMEM120B TMEM135 TMEM158 TMEM165 TMEM167B TMEM168 TMEM179B TMEM191A
TMEM200B TMEM209 TMEM242 TMEM259 TMEM267 TMEM50B TMEM53 TMEM63B TMEM68 TMEM69 TMEM92 TMPPE TNFAIP8 TNFRSF10A TNFRSF10A-DT TNFRSF12A TNFRSF1A TNFSF9 TNIK TNPO3 TOB1 TOB2 TOGARAM1 TOMM34 TOMM40
TOMM6 TOP3B TOR1AIP1 TOR1B TPI1P2 TPK1 TPR TPT1 TPTEP1 TRAF1 TRAF3IP2-AS1 TRAF4 TRAK1 TRAPPC12 TRAPPC4 TRAPPC6A TRAPPC8 TRIB3 TRIM14 TRIM32 TRIM33 TRIM59 TRIM65 TRIM8 TRIP10
TRIP13 TRMO TRMT112 TRMT13 TRMT2A TRMT5 TRNP1 TRPV2 TRUB2 TSC1 TSC22D2 TSEN54 TSLIG1 TSPAN17 TSPAN32 TSPAN4 TSPO2 TSPOAP1 TSSK2 TSTD2 TTC19 TTC32 TTC33 TUBA1B TUBB2B
TUBB3 TXLNA TXN2 TXNDC2 TXNIP TXNRD2 TYMS TYMSOS U2AF1 U2AF2 U2SURP UBA2 UBA6 UBALD1 UBALD2 UBAP2L UBC UBE2B UBE2D3 UBE2F UBE2F-SCLY UBE2H UBE2K UBE2L3 UBE2L6
UBE2Q2 UBE2W UBL7 UBN1 UBN2 UBP1 UBR2 UBR5 UCA1 UCHL5 UEVLD UFD1 UFSP1 UGCG UIMC1 ULK3 UNC13D UPF1 UPF2 UPF3A UPP1 USO1 USP15 USP16 USP20
USP3 USP34 USP36 USP38 USP46 USP9X USPL1 VAPA VASP VAT1 VCL VCPIP1 VDAC1 VEGFA VGF VIM VPS13C VPS26A VSIR WASF2 WBP4 WDFY3 WDFY3-AS2 WDR20 WDR38
WDR4 WDR62 WDR74 WDR81 WDR83 WDR83OS WIPI1 WRNIP1 WT1 WT1-AS WTAP XPA XPC XPO1 XYLB YARS1 YBEY YDJC YJU2 YPEL1 YPEL2 YPEL4 YTHDF2 YWHAG YWHAH
YWHAH-AS1 ZBED5 ZBTB14 ZBTB18 ZBTB2 ZBTB21 ZBTB25 ZBTB33 ZBTB34 ZBTB35 ZBTB40 ZBTB48 ZBTB5 ZBTB7A ZBTB7B ZC3H4 ZC3H8 ZC3HAV1 ZCCHC24 ZDHHC17 ZDHHC3 ZDHHC8 ZER1 ZFAND3 ZFAND5
ZFAND6 ZFP36 ZFP36L2 ZFP91 ZFP91-CNTF ZFYVE16 ZHX1 ZHX1-C8orf76 ZMIZ1 ZMPSTE24 ZMYM3 ZMYM4 ZMYND8 ZNF142 ZNF143 ZNF146 ZNF165 ZNF184 ZNF239 ZNF250 ZNF252P ZNF271P ZNF280A ZNF280B ZNF280D
ZNF282 ZNF296 ZNF319 ZNF341 ZNF367 ZNF385A ZNF397 ZNF398 ZNF425 ZNF428 ZNF445 ZNF446 ZNF467 ZNF48 ZNF485 ZNF503-AS1 ZNF564 ZNF565 ZNF576 ZNF580 ZNF595 ZNF621 ZNF622 ZNF674 ZNF692
ZNF707 ZNF718 ZNF74 ZNF746 ZNF747 ZNF76 ZNF767P ZNF768 ZNF775 ZNF786 ZNF79 ZNF800 ZNF821 ZNF823 ZNHIT1 ZSCAN12 ZSCAN2 ZSCAN30 ZSWIM4 ZSWIM7 ZSWIM8 ZZZ3
